Organism: Homo sapiens
Source: Harmonizome dataset HMDB Metabolites of Enzymes
Set type: metabolite
Association: protein-metabolite associations by manual literature curation
Measurement: association by literature curation

Genes (34):
APOA1, APOA4, APOA5, APOB, APOC3, APOE, CD36, CEL, CES1, CETP, CPT1A, CPT1B, CPT2, DGAT1, DGAT2, LIPA, LIPC, LIPE, LIPF, LIPG, LPL, MGLL, MOGAT1, MOGAT2, MOGAT3,
MTTP, P4HB, PLB1, PNLIP, PNLIPRP1, PNLIPRP2, PNPLA3, PNPLA4, SLC27A1

Set: TG(20:3(5Z,8Z,11Z)/20:2n6/20:4(8Z,11Z,14Z,17Z))
Link: http://www.hmdb.ca/metabolites/HMDB51188
